Gene list: Breast Diseases
Species: Homo sapiens
Database: Harmonizome dataset HuGE Navigator Gene-Phenotype Associations
Set type: phenotype
Association: gene-phenotype associations by automated GWAS curation
Measurement: genetic association by text-mining

Genes (28):
COMT, CYP1B1, ERCC2, ERCC4, ERCC5, ESR1, ESR2, HSD17B1, IGF1, IGFBP1, IGFBP3, LEPR, LPL, MDM2, MT-ND2, PIK3CA, PON1, PON2, PPARG, PPP2R1A, PPP2R2A, PPP2R5E, RAD23B, SULT1A1, TNF,
XPC, XRCC1, XRCC2
